Organism: Mus musculus
Source: miEAA, miRTarBase mature

microRNAs (6):
mmu-miR-541-5p mmu-miR-362-5p mmu-miR-1897-5p mmu-miR-5124a mmu-miR-129-5p mmu-miR-199a-5p

microRNA set: Hcn1
